Organism: Mus musculus
Source: miEAA, NPInter mature

microRNAs (5):
mmu-miR-138-5p, mmu-miR-153-3p, mmu-miR-433-3p, mmu-miR-485-5p, mmu-miR-758-3p

microRNA set: NONMMUG007840
